# protein tyrosine phosphatase activity, metal-dependent

Organism: Saccharomyces cerevisiae S288C
Source: Gene Ontology annotations
Aspect: molecular function
Evidence codes: IDA direct assay

Catalysis of the reaction: protein tyrosine phosphate + H2O = protein tyrosine + phosphate. This reaction requires metal ions.

Genes annotated directly (1):
- YER134C (Mg-dependent acid phosphatase): enables, IDA PMID:11601995

Identifier: GO:0030946
Parent terms: is a protein tyrosine phosphatase activity
